Congenital adrenal hyperplasia
Homo sapiens, Enrichr library Rare Diseases AutoRIF Gene Lists

Set type: genes associated with a disease
Resource: https://amp.pharm.mssm.edu/geneshot/

Genes (173):
HLA-B PTH TG CYP3A5 SRD5A2 CYP11B2 NR5A1 HSD17B3 CYP17A1 GHRH ACCS SOX10 AGA MAL TERT DR1 SF1 WNT4 TNXB DAO LEP CDKN1C PRL C4A G6PD
NR3C1 PDE11A TNF RSPO1 TNFSF11 F2 IGF1 CAST SDHB SP1 HSD11B1 AKR1C2 BCR WT1 PRKAR1A MSC NR0B1 CEL INS CYP3A4 CTNNB1 CYP51A1 RET FGG AVP
BAD AKR1C3 GLA KLHL27 PTGS2 SHBG GATA6 NNT ABCB1 FMR1 PCNA SCNN1B AVPR2 VDAC1 CYP11B1 SOX9 TRH CTNS AMH KY CYP21A2 GK MRAP FBN1 CGA
HSD3B2 FDXR ADA CRH MOS SPR ATP1A1 NR4A1 GATA4 IRS1 SRM RP2 CYP1A2 POMC DCT MARCO DST FGFR2 FKBP5 CACNA1D PDE8B KCNJ5 HSD17B2 STARD3 RP1
KIT FOXL2 ATP2B3 HSD11B2 ABR PGD RHD STARD4 RHO IGHD GIP MARS1 C4B CRP CYB5A FH HP AFP DMD HLA-DRB1 C5 CD4 PRKACA GNAS ARMC5
HLA-DQA1 MC2R CYP19A1 STAR POLE PAH C3 ABCD1 GCG CYP2C19 ACE DBP GAL WNK4 MKI67 CFTR CYP21A1P POR VHL HSD3B1 HDC CYP11A1 ATR SCD TSPO
C2 C6 PIP INHA SOX2 IL1RAPL1 IGFBP3 HSD3B7 TYR TNXA TES HLA-A MALL MEN1 SRI CYP3A7 INSL3 SRY CIC LCT FDX1 HLA-C UBC
